pyrimidine-containing compound catabolic process
Pseudomonas aeruginosa PAO1, Gene Ontology annotations

The chemical reactions and pathways resulting in the breakdown of a pyrimidine-containing compound, i.e. any compound that contains pyrimidine or a formal derivative thereof.

Identifier: GO:0072529
Synonyms: pyrimidine and derivative catabolic process; pyrimidine-containing compound breakdown; pyrimidine-containing compound catabolism; pyrimidine-containing compound degradation
Parent terms: is a catabolic process; is a pyrimidine-containing compound metabolic process
Child terms with annotated genes: pyrimidine nucleobase catabolic process (5); pyrimidine nucleotide catabolic process (2); pyrimidine nucleoside catabolic process (1)
Aspect: biological process
Evidence codes: IEA electronic annotation

Genes annotated directly (1):
- dht (D-hydantoinase/dihydropyrimidinase): involved in, IEA

Further genes annotated to more specific terms (8):
codA dut hpaC mmsA nuh PA0130 PA0747 PA0935
